Organism: Danio rerio
Source: Alliance of Genome Resources disease annotations
Evidence codes: IEA electronic annotation

Associated genes (1):
- ubiad1 (UbiA prenyltransferase domain containing 1): implicated via orthology, IEA based on UBIAD1 (Hsa), Ubiad1 (Mmu)

Disease: Schnyder corneal dystrophy
A stromal dystrophy that is characterized by abnormal deposition of cholesterol and phospholipids in the cornea and that has material basis in heterozygous mutation in the UBAID1 gene on chromosome 1p36.
Identifier: DOID:0060456
Synonyms: corneal dystrophy crystalline of Schnyder; crystalline stromal dystrophy; hereditary crystalline stromal dystrophy of Schnyder; SCCD; Schnyder crystalline corneal dystrophy
Parent terms: is a autosomal dominant disease; is a stromal dystrophy
